Organism: Homo sapiens
Source: Enrichr library DisGeNET
Set type: genes associated with a disease
Resource: https://www.disgenet.org

Genes (14):
AREG, CASR, CCL3, CDC73, CYP27B1, EGFR, FGF23, HPT, IFNG, IL6, MSMB, PTH, PTHLH, TNF

Gene set: Humoral hypercalcemia of malignancy (disorder)
